Organism: Homo sapiens
Source: miEAA, NPInter mature

microRNAs (1):
- hsa-miR-30e-3p

microRNA set: NONHSAG028047
